Disease: RENAL TUBULAR DYSGENESIS
Species: Homo sapiens
Database: Comparative Toxicogenomics Database
Identifier: OMIM:267430

Marker or mechanism genes (4):
- ACE (angiotensin I converting enzyme): PMID 20454656
- AGT (angiotensinogen): OMIM 267430
- AGTR1 (angiotensin II receptor type 1): OMIM 267430
- REN (renin): OMIM 267430
